Organism: Danio rerio
Source: Gene Ontology annotations
Aspect: molecular function
Evidence codes: IBA biological aspect of ancestor

Genes annotated directly (1):
- slc35d1b (solute carrier family 35 member D1b): enables, IBA

GO term: UDP-N-acetylgalactosamine transmembrane transporter activity
Enables the transfer of a N-acetylgalactosamine from one side of a membrane to the other. N-acetylgalactosamine is a substance composed of N-acetylgalactosamine, a common structural unit of oligosaccharides, in glycosidic linkage with uridine diphosphate.
Identifier: GO:0005463
Parent terms: is a pyrimidine nucleotide-sugar transmembrane transporter activity
